Organism: Homo sapiens
Source: ChEA3 tissue library, lung
Content: genes co-expressed with the factor in samples of this tissue

Co-expressed genes (300):
RP11-408E5.4, TUBA3C, CARTPT, UNC5A, BHLHE22, LY6H, PHF21B, RP11-483E23.4, CARMIL3, ADAM11, PAGE1, SH3GL2, KIF26A, ALK, PAK5, COCH, STRN3, CABP7, SEZ6L, OLFM3, SNX27, NEUROD4, HOXA10-HOXA9, RP11-402P6.9, GAP43,
STMN2, GAD2, BARHL1, ADCYAP1R1, FAM181B, ZIC2, KCNA1, BP-2171C21.6, RPRML, FTLP16, ENSA, NOL4, CAMKV, BRSK2, SRRM3, SLC8A2, BAZ1A, PRKD1, ZNF687, RP5-928E24.4, ARK2C, ELAVL2, ILF2, RP11-638L3.4, GPRIN1,
NTNG2, PAQR4, GRIA4, GDAP1L1, CA10, SNX6, KLF15, AFMID, NOVA1, ADGRL1, CRB1, SLC39A1, KRT78, RP11-350E12.5, OR8B5P, ANKRD34A, IFNL3P1, STAR, RP11-329N22.2, FOXO6, RPRM, DPF1, VPS72, AC092638.2, AICDA,
MAFA, CTTN, RIPPLY3, PSMD4, RBBP8P1, TARS2, FOXB1, PSMB4, MRPL9, EIF4E1B, ERLIN2, SYCP3, ZSWIM5, LMOD2, JTB, RAB26, DLX6, ADAMTS18, INSM1, BARHL2, CGN, RP11-496I2.7, CTD-2062F14.2, GAN, UCN3,
FOXI2, GDF7, SYT12, AC004019.10, CBLN1, TMEM74, RP1-296G17.3, HS3ST3B1, PCDHB17P, IBA57, TDRKH, GATAD2B, NKAIN1, OR7E148P, DLX3, KCTD16, DENND4B, TSLIG3B, FOXA1, KCNQ2, FAM110D, CXXC4, PRORP, PPFIA2, RPS2P45,
TBR1, UNC13A, KB-1980E6.2, LMAN1L, ATP1A3, CPLX1, SLITRK2, SRP54, RASA4B, BMF, SLC17A6, AFF2, INTS3, ADRB1, TBC1D3, SCG3, PI4KB, ELAVL3, SYP, CDC42SE1, POU3F2, CERS2, CYP1A1, VWA5B2, DTX1,
AC004006.2, POM121L9P, SEMA3F, BRMS1L, SHISA8, PSMA6, GABRB2, CAMK2N2, ATP8A2, DCX, CELF5, PIP5K1A, ADPRHL1, DSTNP1, MAPK8IP2, TRMT9B, EEF1A2, BP-2171C21.5, CHAF1A, CASKIN1, ARPP21, AC074141.3, C1QL4, KDM3B, UBE3D,
S100A16, SNAI1P1, ACTL6B, RIMS3, RNF182, ZNF688, TRIM9, HOXC10, SV2A, SETDB1, SIX3, AC008686.1, SCRT1, RBMY1B, EDC3, FIS1, KIF5C, S100A13, JAKMIP2, MSX1, LHX2, RND2, CDKN2C, CDH24, RPL6P21,
ZIC5, SPRR2F, DNAJB5P1, BCL10, CCDC92B, ALG14, RP5-964H19.2, STMN1, CST8, FANCD2, DUTP4, RP11-402P6.15, PM20D2, SLC25A5P9, CBX1P5, IGKV3OR22-2, RP11-51E20.1, GOLGA2P6, AC110754.3, MEP1AP4, MIR9-1HG, KLF8P1, AC115115.4, IRGC, OR4K5,
HOXD4, CSPG5, DMRTB1, GNAT1, INTS1, RP11-558F24.2, PCBD2, RP11-959F10.5, BSN, RP11-350G24.2, ACTG1P16, EPO, SKIDA1, CELF3, KCNC1, KYNUP3, LRP5, HTR1A, RPL29P2, CELSR2, SCAMP5, MAST1, USP27X, PPIAL4G, AC004386.4,
LHFPL4, SLC29A4P1, RP1-131F15.2, ZNF492, SLITRK3, GSTM3P1, LMX1A, QRFPR, SAPCD2, SP8, HES1, MTND5P28, MFSD6L, MAPT, KLHL14, PPFIA1, ZNF414, AC006987.6, TMPRSS11B, SNAP91, SERPINE3, IGLVIVOR22-1, AC083899.1, BOD1L2, MCM5,
AC140725.8, HIRA, DUSP26, NPW, ZNF705D, AMER3, RPS6P21, ABC7-42418200C9.1, RARRES2P8, GDF11, ZNF285, FAM197Y9, ZC3H4, LCE1B, CRIPT, AMPH, ASGR1, SALL4, PPIE, NMNAT2, LBX1, CAMK2B, IRF2BPL, SLC25A48, RPL23AP22

Transcription factor: FOXG1 (forkhead box G1)
